NUBP2 (Homo sapiens): relations recorded in MSigDB transcription factor motif sets

NUBP2 has its expression controlled by FOXO4; HAND1; RORA; SP1.